Transcription factor: Zbtb43 (zinc finger and BTB domain containing 43)
Species: Mus musculus
Database: DoRothEA, low-confidence levels D and E
Confidence scale: A (highest, curated) to E (lowest, predicted from motifs or co-expression)

Confidence E, positive mode of regulation (355):
Rlf, Rab21, Atraid, Psma6, Acvr1b, Piga, Top1, Arl5b, Snip1, Ehd2, Rad54l2, Zfp560, Rnmt, Ppp4r3a, Setd6, Tor1aip2, Fastkd2, Dhx33, Uhmk1, Lrig2, Ranbp9, Abl2, Fem1b, Ptpn1, Ufd1,
Zfp507, Gan, Rc3h1, Eif2ak3, Kdm7a, Mtpap, Smg1, Polr2a, Ern1, Kdm3a, Gapvd1, Rfwd3, Khnyn, Tet3, Rlim, Nom1, Plekha1, Nup153, Zup1, Rnf149, Ppfia1, Usp3, Vcpip1, Cnot9, Tbrg1,
Ythdf3, Coxfa4, Ccdc85c, Tbk1, Usp6nl, Syncrip, Yod1, Nfu1, Tssk4, Zfp281, Sec24a, Lonrf3, Eif1ad, Csnk1a1, Pdk1, Msrb2, Gpr75, Entpd7, Strn, Flvcr1, Gatad2b, Sag, Entpd4b, LTO1, Rbbp6,
Zfp770, Mysm1, Atp6v0a2, Gna13, Cwc25, Oxsr1, Zfy1, Entpd4, Naa15, Trappc10, Whamm, Tmem41b, Zfp655, Ythdf2, Wapl, Letm1, Ccdc186, Psme4, Capza1, Cmtr2, Gtpbp4, Ipmk, Proser1, Polr3a, Fhip1a,
Ccnt1, Smurf1, Nup50, Eps15l1, Brk1, Nup214, Map2k4, Otud3, Ammecr1l, Bach1, Gpat4, Ap1g1, Zfp326, Smurf2, Wdr26, Fem1c, Tdg, Atxn7, Stk35, Srsf4, Adam17, Marchf5, Ubl7, Setd5, Foxk1,
Qtrt2, Fnip1, Mdm4, Arhgap32, Ralgapb, Pom121, Atp13a3, Zfp317, Susd6, Naa25, Pcbd1, Tent4a, Brwd3, Nup50l, Cd55, Dgkd, Arap2, Pptc7, Tbrg4, Ubap1, Ddx52, Psmd6, Xpnpep1, Psmd11, Vti1a,
Plekhb2, Garem1, Utp15, Adpgk, Rdh13, Aak1, Rab5a, Ppp1r15b, Med9, Fam91a1, Etf1, Smc5, Rreb1, Rcor1, Ark2n, Csnk1d, Sfpq, Commd6, Purb, Samd8, Nfx1, Atp11b, Sec16a, Cbfb, Pde12,
Tmem212, Cpeb4, Psmd12, Dennd2c, Tcerg1, Supt6, Nufip2, Hectd1, U2af1, Kcnk1, Rtl8b, Cerk, Cln8, Hmgxb4, Ppp2r2a, Hmga1, Map4k4, Supv3l1, Foxj3, Rras, Ciao1, Chd1, Pip5k1a, Macroh2a1, Edem1,
Ippk, Prkag2, Camsap1, Jarid2, Cast, Adnp2, Rabggtb, Dhx36, Slc11a2, Bard1, Ewsr1, Ankhd1, Nup58, Ubn1, Fbxw7, Zswim6, Ubap2, Uba6, Ell, Nr6a1, Ndufc1, Trio, Sdc4, Arel1, Ist1,
Gtf2ird1, Otulin, Tcf7l2, Gtpbp2, Zfp217, Capza1b, Akap13, Gpr157, BC016579, Zbtb5, Maskbp3, Dad1, Cd55b, Rc3h2, Ttc39b, Il12rb2, Rtl8c, Kpna1, Selenoi, Arhgap26, Chd2, Med13, Kcmf1, Aff4, Tut7,
Arl8b, Otud4, Tbc1d22b, Mark3, Atg16l1, Pp2d1, Clip1, Rel, Prrc2c, Zfy2, Faf2, Eaf1, Ccar1, Rbm15, Wdr43, Ubap2l, Peli1, Tnks2, Baz2a, Etv3, Rtl8a, Npc1, Xrn1, Fus, Dcun1d3,
Ripk1, Rbm34, Nol9, Aip, Srpk1, Dhx15, Urb2, Dnajc2, Rnf19a, Rit1, Ralgps2, Slc9a8, Slk, Sh3bp2, Kdm2a, Ralgds, Btaf1, Dpy30, Arid3b, Dr1, Lemd3, Scaf4, Gtf3c2, Zfp207, Afg3l2,
Cpeb2, Pank3, Rprd1b, Arih1, Prpf4b, Nedd4l, Usp15, Hmga1b, Dnm1l, Eef1akmt1, Mast4, Ago2, Larp4b, Mapk8, Nav2, Raf1, Ccnt2, Npat, Kpna6, Xpo4, Tsc22d2, Aqr, Dynlrb1, Irgq, Mxd1,
Osbpl2, Cdk12, Zfp128, Senp5, Arl2, Mafg, Wdr37, Ccnk, Esd, Ankle2, Cavin3, Celf1, Ubxn4, Zscan25, Zfp800, Clint1, Ube3c, Nsmce1, Camk1, Chd7, Baz1a, Bltp3a, Ccnj, Ppard, Ikzf5,
Usp31, Mims1, Lmtk2, Riok3, Dcp1a
